Organism: Mus musculus
Source: Rat Genome Database Pathway Ontology annotations
Evidence codes: ISO sequence orthology; ISS sequence or structural similarity; TAS traceable author statement

Genes annotated directly (2):
- Corin (corin, serine peptidase): TAS PMID:17485366
- Nppa (natriuretic peptide type A): ISO PMID:12608696; ISO PMID:16010968; ISS PMID:15758553

Pathway: atrial natriuretic peptide signaling pathway
Atrial natriuretic peptide hormone pathway plays important roles in the regulation of body fluid volume and blood pressure.
Identifier: PW:0000471
Parent terms: is a natriuretic peptide signaling pathway
